# VRK1

Organism: Homo sapiens
Source: miEAA, miRTarBase mature

microRNAs (4):
hsa-miR-24-3p hsa-miR-3662 hsa-miR-4693-3p hsa-miR-4694-3p
